Organism: Homo sapiens
Source: Enrichr library lncHUB lncRNA Co-Expression
Set type: genes whose expression correlates most with the named gene across public RNA-seq samples
Resource: https://amp.pharm.mssm.edu/lnchub/

Genes (100):
- TBC1D10C (TBC1 domain family member 10C)
- MIS18BP1 (MIS18 binding protein 1)
- LPAR4 (lysophosphatidic acid receptor 4)
- PDE7A (phosphodiesterase 7A)
- IGLL1 (immunoglobulin lambda like polypeptide 1)
- GRAP2 (GRB2 related adaptor protein 2)
- OR13D1 (olfactory receptor family 13 subfamily D member 1)
- CARMIL2 (capping protein regulator and myosin 1 linker 2)
- CD1B (CD1b molecule)
- PSMB11 (proteasome subunit beta 11)
- SPDYE17 (speedy/RINGO cell cycle regulator family member E17)
- SPDYE9 (speedy/RINGO cell cycle regulator family member E9)
- OR13C4 (olfactory receptor family 13 subfamily C member 4)
- ZAP70 (zeta chain of T cell receptor associated protein kinase 70)
- CD244 (CD244 molecule)
- CNTRL (centriolin)
- ADA (adenosine deaminase)
- SEPTIN6 (septin 6)
- RNASEH2B (ribonuclease H2 subunit B)
- OR52N5 (olfactory receptor family 52 subfamily N member 5)
- CD84 (CD84 molecule)
- OR13C8 (olfactory receptor family 13 subfamily C member 8)
- IKZF1 (IKAROS family zinc finger 1)
- CD7 (CD7 molecule)
- LCK (LCK proto-oncogene, Src family tyrosine kinase)
- CD38 (CD38 molecule)
- TSPAN16 (tetraspanin 16)
- LRTM3 (leucine rich repeat transmembrane protein 3)
- CD1A (CD1a molecule)
- CCDC57 (coiled-coil domain containing 57)
- TFDP2 (transcription factor Dp-2)
- ACAP1 (ArfGAP with coiled-coil, ankyrin repeat and PH domains 1)
- CXorf65 (chromosome X open reading frame 65)
- CBFA2T3 (CBFA2/RUNX1 partner transcriptional co-repressor 3)
- OR10R2 (olfactory receptor family 10 subfamily R member 2)
- NLRC3 (NLR family CARD domain containing 3)
- TEC (tec protein tyrosine kinase)
- NFATC3 (nuclear factor of activated T cells 3)
- PIK3R6 (phosphoinositide-3-kinase regulatory subunit 6)
- GMFG (glia maturation factor gamma)
- LAT (linker for activation of T cells)
- OR52H1 (olfactory receptor family 52 subfamily H member 1)
- HSH2D (hematopoietic SH2 domain containing)
- TRAT1 (T cell receptor associated transmembrane adaptor 1)
- CTSW (cathepsin W)
- TRAF3IP3 (TRAF3 interacting protein 3)
- CDK6 (cyclin dependent kinase 6)
- SASH3 (SAM and SH3 domain containing 3)
- TAS2R9 (taste 2 receptor member 9)
- TESPA1 (thymocyte expressed, positive selection associated 1)
- CD247 (CD247 molecule)
- PTCRA (pre T cell antigen receptor alpha)
- FAM78A (family with sequence similarity 78 member A)
- MED12L (mediator complex subunit 12L)
- GAB3 (GRB2 associated binding protein 3)
- PTEN (phosphatase and tensin homolog)
- MACROH2A1 (macroH2A.1 histone)
- CEP128 (centrosomal protein 128)
- OR13C5 (olfactory receptor family 13 subfamily C member 5)
- LAT2 (linker for activation of T cells family member 2)
- BAHCC1 (BAH domain and coiled-coil containing 1)
- GPR174 (G protein-coupled receptor 174)
- SPN (sialophorin)
- CERKL (CERK like autophagy regulator)
- TMIGD2 (transmembrane and immunoglobulin domain containing 2)
- OR13C2 (olfactory receptor family 13 subfamily C member 2)
- SATB1 (SATB homeobox 1)
- MYCBP2 (MYC binding protein 2)
- DOCK2 (dedicator of cytokinesis 2)
- PRR23E (PRR23 family member E)
- OR13C9 (olfactory receptor family 13 subfamily C member 9)
- SPDYE8 (speedy/RINGO cell cycle regulator family member E8)
- SH2D1A (SH2 domain containing 1A)
- TCF7 (transcription factor 7)
- CD8B (CD8 subunit beta)
- MPHOSPH9 (M-phase phosphoprotein 9)
- LRRC28 (leucine rich repeat containing 28)
- GRIFIN (galectin-related inter-fiber protein)
- TAS2R46 (taste 2 receptor member 46)
- OR13C3 (olfactory receptor family 13 subfamily C member 3)
- SEPTIN1 (septin 1)
- PARP8 (poly(ADP-ribose) polymerase family member 8)
- OR13F1 (olfactory receptor family 13 subfamily F member 1)
- S100Z (S100 calcium binding protein Z)
- OR2G3 (olfactory receptor family 2 subfamily G member 3)
- CD3E (CD3 epsilon subunit of T-cell receptor complex)
- CD96 (CD96 molecule)
- ARHGAP15 (Rho GTPase activating protein 15)
- TAS2R43 (taste 2 receptor member 43)
- ITGA4 (integrin subunit alpha 4)
- ITM2A (integral membrane protein 2A)
- PTPN7 (protein tyrosine phosphatase non-receptor type 7)
- OR5B21 (olfactory receptor family 5 subfamily B member 21)
- OR52N1 (olfactory receptor family 52 subfamily N member 1)
- CD3D (CD3 delta subunit of T-cell receptor complex)
- KLHL33 (kelch like family member 33)
- APBB1IP (amyloid beta precursor protein binding family B member 1 interacting protein)
- CD1C (CD1c molecule)
- PVRIG (PVR related immunoglobulin domain containing)
- CHST12 (carbohydrate sulfotransferase 12)

Gene list: LINC01222
